Organism: Mus musculus
Source: TFLink, small- and large-scale evidence (part 3 of 6)

Targets, continued:
Akap17b, Spata33, Stard8, A4galt, Gpr155, Uba2, Rab26, Uqcrh, Vmn2r58, Lipm, Fastkd2, Cxcl13, Tent5c, Lrwd1, Tor1b, Apold1, Agps, Fam32a, Tbrg4, Or5b12, Speg, Or8w1, Zbtb1, Atp1b3, Dgat1,
Ankib1, Hmgb1, Dspp, Rab32, Ints3, Or2t43, Igkv13-85, P4htm, Spata31e2, Sema6d, Gml2, Aldh3b1, Tagln2, Mettl3, Gsdme, Or13a27, Apaf1, Foxb1, Rmnd5b, Siah1b, Hoxa1, Col6a2, Elavl1, Eef1akmt1, Cacna1b,
Ighd1-1, Mdk, Vldlr, Or4f53, Spire2, Or6c5c, Spag6, Or5an1, Znhit3, Zfp692, Igkv7-33, Cyp51, Camk2n1, Mrps33, Cc2d1b, Arl15, Hspd1, Rhoj, Tmem140, Pcbp2, Kcnb1, Chrnb4, Pdcd6, Abhd11, Prr13,
Mrpl42, Scamp2, Slc18a2, Zfp787, Serpinb9b, Ankrd34a, Znfx1, Sun1, Psme1, Elp3, Gmpr, Itga10, Bad, Myl6, Dysf, Slc29a1, 9030612E09Rik, Mrps16, Nap1l1, Nxf3, Adcy5, Cdc42bpb, Cdk14, Qrfprl, Cacfd1,
Hebp1, Gm11627, Pros1, Lrrc40, Actr1a, Hmg20b, Lmo3, Art4, Adprh, Prph, Lrrc31, Prss42, Paqr8, Pcdha3, Cast, Gm20403, Vdac3, Agbl4, Defb46, Actr3b, Eepd1, Aplnr, Anapc4, Rbpjl, Zfp703,
Znrd2, Piezo2, Eps15, Aktip, Ftmt, Cinp, A730015C16Rik, Rc3h1, Anxa6, Krtap19-5, Gm4491, Cd79b, Hpcal1, Frs2, Kirrel1, Uqcrc2, Tnni3, Bmper, Yae1d1, Glis1, Cptp, Tmem102, Hdac11, Pnrc1, Lrrd1,
Praf2, Brk1, Itfg1, Nfia, Hcn3, Lrrc32, Cutc, Tmem154, Uqcr11, Tmem53, Or4c100, Pnp, Gm43518, Eps8l1, Utp3, Krt33a, Syp, Stx19, Acyp1, Tbcc, Galnt17, Chchd1, Ppp1r13l, Nherf1, Ceacam13,
Col4a1, Prrx2, Hdac5, Or51b4, Tmem120a, Rpl10, Grap, Zbtb6, Tmem121, Spatc1l, Fam107b, Cpt1b, Sult1b1, Sra1, Cpne7, Foxf1, Spag11, Crct1, Cep97, Stard4, Tmem79, Man2c1, Sigirr, Or2a20, Ipo4,
Or6b2b, Ddx60, Ndfip2, Tesk1, Map6, Ano6, Nck2, Nub1, Egr4, Meaf6, Ap1s2, Serpinb6b, Armc6, Slc22a7, Eci3, Hunk, Prl3a1, Sptlc2, Sbk3, Ccdc93, Gstp1, Nr1h4, Atp10a, St6galnac2, Card6,
Nek7, Tunar, Synj1, Per2, Cplx1, Dll1, Fam169b, Ctr9, Ly6c1, Spdye4a, Naa12, Tbx15, Tm4sf19, Defb11, Slc44a1, Bach2, Abhd17b, Inhbe, Samd11, Slc39a1, Ntng2, Wnt4, Kdelr2, Itprip, Thbd,
Pxylp1, Zfp69, Zfp354c, Igf2bp1, Ndrg4, Slc25a29, Mad2l2, Pstpip1, Lrrc42, Or51f2, Ccnk, Ubl5, Txnrd1, Tmem131l, Ptprc, Ssx2ip, Sftpc, Fam131b, Gm29394, Eya1, Fndc11, Taf6l, Dact2, Ppfibp2, Prkg2,
Ppp1r3f, Ska1, B930094E09Rik, Ipo7, Or2n1b, Camkmt, Zfand1, Psmd5, Sdhaf2, Edem2, Defb25, C2cd4c, Eif4ebp2, Cpxm1, Rpp14, Prcc, Cdc40, Nod2, Fbxo46, Ciao2b, Cryzl2, Gm10542, Myoz2, Zfp729b, Cd3d,
Cd33, Scamp3, Prl2b1, Lypd5, Kpna6, Pak6, Invs, Mtnd4, Fbxo47, Fndc8, Asmt, Dlec1, Nat3, Iars2, Ap3m2, Slc25a26, Ywhaq, Ct45a, Acvr1, Tcap, Dnajb13, Wnk2, Cdh20, Arel1, Paxbp1,
Tsc1, Exoc8, Drc7, Zim1, Tomm22, Slc25a18, Tsga8, Pcdha2, Clcn6, Fxyd4, Elfn1, Ubald2, Rtp2, Defb50, Gm14399, Myod1, Clns1a, Alas2, Zfp575, Rln1, Cklf, Smim26, Cog4, Fas, Lrrc43,
Gpr156, Peds1, Lzts2, Impg2, Drd2, Alb, Sync, Cd164, Trip11, Eif2s3y, Chmp1a, Klhl6, Efhc2, Cnot12, Ralgps1, Epdr1, Unc80, Rexo5, Arhgap24, Rab10, Mgat4a, Niban1, Iba57, Klhl30, Slc8b1,
Cachd1, Ms4a18, Vmn1r39, Dcdc2b, Hars2, Ogfrl1, AAdacl4fm3, Cul5, Adgrf5, Ros1, Dcaf12l2, Dnaaf19, Shmt2, Cdc27, Pla2g3, Slc34a3, Lmnb2, Iyd, Gm28557, Cd1d2, Zscan22, Esp34, Rbp7, Casz1, Olfml2a,
Fastkd3, Tchh, Tial1, Erfe, Brix1, Mrps18a, Nufip2, Klra1, Scgn, Tas2r137, Krt72, Cebpa, Gad1, Pip5k1c, Uqcrq, Krtap9-22, Mark2, Rtn4rl1, Pdzk1, Or4c99, Ermardl2, Kbtbd7, Cul2, Anxa2r2, Or5ae2,
Jdp2, Rab28, Plod2, Ythdf1, Ugt1a5, Tmem174, Cdk19, Gm14862, Pomgnt2, Dmtf1, Sh2d4a, Cfap20, Adamtsl2, Atxn2l, Ttll2, Ctsb, Tenm3, Cluh, Zrsr2-ps1, Abca12, Rtn1, Zp1, Ca1, Krtap29-1, Or5h19,
Uap1, Asf1a, Teddm1b, Plcg2, Arhgap4, Scgb1c1, Emcn, Mrpl21, Nedd4l, 1700001O22Rik, Rundc3b, Trgv5, Macrod2, Mttp, Efr3a, Zfp268, Rock2, Pcdhgb6, Foxi1, Parp9, Csf1r, Itpr1, Ddi2, Snrpd1, Psme2,
Mettl14, Jak3, Tex29, Vangl1, Zfp512, Rai2, Clec4b2, Lgmn, Nudt13, Prkar2b, Lman2, Atp23, Tbx1, Fcgbpl1, Bcam, Camp, Utp20, Ezh2, Csnk1a1, Sfmbt1, Slc35g3, Trim25, Pou6f1, C9, Thyn1,
Daam2, Snd1, Vma22, Lrrc10b, Srpk2, Tcf20, Vamp4, Bdnf, Imp3, Cdk5, Ccl4, Tax1bp1, Gtpbp1, Sod3, Pde1c, Sephs2, Cfl1, Cfh, Tirap, Slc39a11, Havcr2, Ebf1, Rnf183, Zfp36, Stx3,
Igkv6-32, Htr1d, Psmd14, Acss3, Npcd, Klf3, Cilp2, Snapin, Inka2, Gm17374, Cpz, Tnk2, Smg5, Folr2, H2-M10.3, Fjx1, Fxyd7, Spink13, Atn1, Krtap10-33, Esp8, Timd2, Or10ag54, Asphd1, Mcm3,
Gm11983, Iglj4, Axdnd1, Clock, Apof, Lce1d, Ulk1, Or5w13, Tmem176b, Tecpr1, Alg12, Or7a39, Rdh12, Cnot9, Fbxo8, Nid1, Nap1l2, Gm10762, Gipr, Tmx2, Pepd, Trem3, Cdh19, Cenpm, Alx4,
Yes1, Sstr4, Ube2m, Faf1, Nxph2, Cited1, Tmem225, Or8b54, Ankrd22, Sim2, Blcap, Mslnl, Il12rb1, Apela, Lrrc26, Scn3a, Socs4, Vps53, Zmym4, Hbq1b, Lyplal1, Ctnna1, Catsperg1, Kynu, Pip5k1a,
Trappc4, Fcho2, Ddx11, Brsk1, Cacna2d3, Fmnl3, Vps51, Trpc2, Ceacam20, Isy1, Doc2g, Tmem39a, Galnt14, Cd109, Trib1, H3c1, Commd5, Dtd2, Aadacl2, Mmab, Stoml2, Btbd18, Defb23, Spa17, Gm21983,
Gabrd, Psca, Tnxb, Dhx40, Bbs10, Pigt, Adh6b, Bst1, Syce1, Tktl1, Rida, Smarcb1, Nars2, 2810021J22Rik, Xrn2, Slc5a8, Ube3b, Zfp618, Fgf13, Rab2a, Gm6525, Rbfox1, Cyp4f18, Cxxc1, Tmem253,
Tube1, Prss56, Twf2, Zfp493, Yy1, Rnf19a, Mnmip1, Or52n4, Ddx6, Lhfpl6, Stmn4, Mgll, A530084C06Rik, Lrp10, Rnf121, Hspa1l, Xlr, 3110070M22Rik, Srsf5, Alg6, Dll4, Spart, Armc1, Adat2, Fbxl3,
Lnx1, 4933430I17Rik, Clpsl2, Gls, Scn4b, Krtap17-1, Avpr2, Trav4-4-dv10, Zfp637, Ctrc, Dclre1b, Adam28, Kif19a, Bicd2, Rnf126, Pld2, Luc7l3, Tlr5, Fam114a2, Tent2, Anks1b, Zfp735, Strn4, Nkapl, Or5p58,
Mrps22, Ubl3, Krt71, Net1, Slc6a8, Chchd4, Igkv4-58, Tyw5, Rab7b, St6galnac3, Kyat1, Or5w14, Gm13278, Psg18, Dtx3l, Onecut1, Or8h6, Or5l13, Fga, Crispld2, Asb18, Gm10118, Vmn1r89, Grin2d, Smc1a,
Dnph1, Cdk2ap1, Bnip3, Or1e35, Exosc8, Stt3b, Brcc3, Rrp7a, Cib4, Snai3, Ddb1, Polr3e, Rhag, Fam76b, Etv1, Serinc2, Foxd1, Ipmk, Chrm1, Cyp3a44, Tspo2, Trav5-1, Ifit2, Tnfrsf22, Prdm13,
Ift70b, Vwa5b2, Slc17a4, Gm5105, Hsd17b6, Inafm2, Pard3, Hps3, Nrg3, Cyp24a1, Osbpl7, Ckap4, Mfsd12, Dpep2, Tigd5, Tars3, Xiap, Txlng, Agtr1b, Gm10837, Tut7, Ftsj3, Tex12, Asah2, Mybbp1a,
Cldn34b2, Faiml, Txnrd2, Tubb6, Psmc4, Tbx6, Myo19, Cyld, Hdhd5, Tmem266, Jag1, Cacnb3, Gdpgp1, 1700019A02Rik, Disp1, Nup54, Slc24a5, Arl6, Mef2c, Ccnyl1, Emp1, Nfkbil1, Tnfrsf12a, Tcim, Cln6,
Tcp1, Slc37a1, Rprd2, Celsr3, Taf7l, Chrna4, Slc5a3, Tmem237, Rac2, Gatad2b, Thumpd2, Troap, Gpn1, F8, Clhc1, Pagr1a, Tmprss11d, Zbtb9, Snrpa1, Zfp827, H1f5, 4921528I07Rik, Trav6-3, Sap30l, Rab3b,
Prr36, Chsy1, Arhgap18, Krt35, Or5au1, Olig1, Clstn2, Gkap1, Mbnl2, Gpr19, Aars1, Fabp7, Mterf1b, Nlrp9c, Tectb, Arhgef17, Prss30, Nop9, Itgal, Snx8, Wdr24, Dyrk3, Il17rc, Erc2, Gon4l,
Phf23, Pcdhga7, Pin1rt1, Aadacl4fm2, Impdh1, Mroh1, Mrpl33, Cc2d1a, Slc25a17, Or5m13, Esp31, Errfi1, Zfp866, Nufip1, Coa3, Or52d3, Dyrk1a, Micu3, Tagln, Or13a26, Gatc, Fam168b, Krtap20-24, Exoc1l, Vmn1r202,
Kcnj15, Vps25, Zfp7, Ccin, En2, Armcx6, Oxsm, Ocel1, Utp14a, Rims2, Nfatc3, Mvb12b, Hnf1a, Lsp1, Snrnp25, Il13, Ccdc184, H2bc12, AF067061, Osbpl8, Cdh8, Porcn, Or52a20, Ctsk, Mettl22,
Anapc7, Or4p20, Ang6, Tbc1d5, Or5w17, Slc6a18, Fsd1, Nbn, Lrp1b, Eipr1, Trbv20, Or7e169, Ms4a4c, Dhx38, Pspc1, Itga6, Il23a, Mapk13, Entr1, Dhdds, Mptx2, Pcdhac1, Clip4, Kif22, Pcdhb20,
Elmod3, Gm136, Pop7, Ank1, Hycc1, Prkcsh, Ascc3, Asb3, Plppr1, Mxd4, Dpy19l3, Zdhhc22, Ear14, Slc26a1, Ppox, Mrfap1, Ubac2, Lmcd1, Purb, Wwc1, Sult1e1, Gbp5, Pacsin3, Saxo1, Spic,
Lrrk2, Zyg11b, Stxbp5, Sf3b5, Gbf1, Oas1a, Aimp1, Cacng1, Ezh1, Zfp804b, Tom1l1, Htr4, Ghitm, Faap100, Nxph3, Tmppe, Alox12e, Pacs2, Vmn1r56, Alg9, C1qtnf12, Igfbp6, Sema3e, Slc35e4, Bbs9,
Spns3, Lta4h, Picalm, Calcoco1, Mcpt8, Slc41a1, Dusp23, Tet3, Mrpl23, Rnf25, Map3k20, Tas2r138, Pde3a, Ubxn6, Rgs4, Gclm, Bphl, Gpr101, Hnrnpk, Ddx47, Cyp3a59, Abcc6, Prss38, Bnip3l, Hdac4,
Aqp7, Serpinb9d, Lamb3, Sae1, Las1l, Klre1, C2cd2, Igsf10, Ggt1, Pmp2, Stk32c, Prf1, Ribc1, Zfp319, Trav7n-4, Dixdc1, Rnf150, Kifc5b, Nsun3, Zfp541, Leng1, Iqschfp, Asz1, Fsip1, Clca1,
Ecd, Prr23a1, Arpc1a, Chd3, Ergic3, Chm, Fam98c, Casp3, Usp1, Mrpl58, Dennd6a, Mrps21, Mrs2, Stk26, Sox8, Tcta, Dock10, Insrr, Hepacam, Defb1, Dgat2l6, Arid4a, Crnkl1, Uqcrb, Tmem220,
Spred1, Gins2, Igh, Comt, Krtap5-3, Retn, Col28a1, Nagk, Gls2, Cntnap4, Skic8, E030018B13Rik, Trhr2, Slc6a7, Safb2, Mlana, Tbck, Wfdc1, Ccdc170, Ift20, Naga, Slc23a1, Trav9-2, Or5w10, Pcgf5,
Map4k4, Creb1, Adora2a, Pttg1ip2, Igkv15-103, Wdr33, Psmg1, Marchf10, Zfp808, Wrn, Rps25, Tmprss13, Ube2d2a, Or6c3b, Mocs1, Rhbdd3, Hyls1, Entrep1, Ifna5, Serpinb3a, Gm17416, Lama2, Ildr1, Cog3, Gng4,
Prr5l, Snx20, Alkbh2, Mtss2, Jph1, A830005F24Rik, Asprv1, Tmc5, Lonrf1, Gm5134, Ppfia2, Tcte3, Sec61a1, Prnd, Bpifb6, Or52ab4, Ccdc6, P2rx5, Gm6034, Bop1, Hpf1, Stk16, Slc22a8, Apol6, Fam174b,
Gm28372, Tmem209, Znhit1, 3830403N18Rik, Or5a1, Mfn2, Slc6a20a, Uba1, Prss23, Gnai2, Ncam1, Rgl3, Sds, Myh7b, Or52ae7, Shisa3, Ighg2b, Birc2, Mta3, Tmem230, Or1p1c, Serpinb9, Sdhaf4, Cysltr1, Taok3,
Lrriq1, H60c, Irgm1, Trav14-2, Strbp, Boll, LTO1, Trim30b, Dyrk2, Mrpl34, Fgf15, Or8g51, Eif1ax, Wdr89, Sgk2, Ing3, Sohlh1, Tlr2, Exosc2, Ighv1-49, Wbp4, Tcstv6a, Kti12, Hspa1b, Actl7b,
Ap1s1, Olig3, Nfasc, Eif1ad17, Ces1d, Clasp1, Cdkl1, Bag5, Lrrc3c, Cpne8, Defb14, Tex10, Adamtsl1, Evx1, Unc5d, App, C1qa, Nipal3, Lad1, Slc38a2, Rbm48, Pum2, Asb7, Mal, Trav6n-6,
Slc6a19, Ep400, Grid2, Cfap263, Arpin, Fam43a, Ano7, Ccnt1, Cnpy3, Setd6, Med31, Cftr, Or4c1, Arhgef38, Or6c76, Glb1l, Cdiptos, Nsa2, Actr8, Ssu72, Clcn4, Dgkd, Rimklb, Trib2, Tns1,
Dido1, Cysrt1, Nsd2, Il10ra, Heatr5a, Ankrd16, Dleu7, Kcne1, Gm17332, Rpl31, Atp11b, Timm17a, Babam1, Sectm1b, Cebpzos, Tcf23, Prdm1, Fbrsl1, Ppm1g, Mras, Or5d40, Slc18a3, Naa11, Grb7, Scube2,
Sfxn1, Smarcd3, Ephb1, Ccdc102a, Or5p64, Brd2, Acd, Yaf2, Gata3os, Cel, Napsa, Or52e19, Serping1, Map4k1, Slc43a2, Src, Senp8, Csrp1, Omg, Dhx58, Mbl2, Fosl2, Frmd4b, Tmem175, Allc,
Wdr25, B3gat3, Spmip7, Ceacam11, Nanog, Atg2a, Podn, Ramac, 1700010I14Rik, Klhl4, Dusp15, Nap1l3, Prl7a2, Timeless, Chst1, Sidt1, Drap1, Dbp, Zfp449, Pcbp1, Ctnnd1, Prdx6, Ppp6c, Fbxl19, Zfp101,
Tubg1, Ndufb10, Ctsf, Oit3, Klhl22, Spmap2l, Rpl38, Crtc2, Atpsckmt, Or4a81, Rmdn2, Adtrp, Fut7, Bcl2l12, Cabin1, Nr1h3, Lyrm9, Btf3l4, C1qtnf3, Faim, Setd3, Or4c116, Chst9, Odf2, Zfp954,
Efcab14, Slfn5, Spib, Dnai7, Zfp2, Fastkd5, Efcab12, Rnf112, Mllt3, Myoz1, Reg3g, Polr3g, Or5g25, Bag4, Trbv2, Lag3, Spn, Fkbp4, Vnn1, H3c2, Sult2a6, Ints10, Gm21834, Iqcf4, Asxl1,
Ccl26, Or10ag2, Gpr68, 2310057M21Rik, Adcy1, Lhx3, Panx2, Trim46, Adra1b, Kcnq5, Abca13, Zcrb1, Tcaf3, Cystm1, Sik1, Tasp1, Grb10, 2310009B15Rik, H2-T23, Cldn34c1, Grm3, Rbbp6, Anxa7, Marchf7, Mycn,
Npffr2, Vmn1r125, Cmtr1, Sox5, Pptc7, Proca1, Mcts1, Srsf6, Acot3, Psmd1, Dolk, Cntnap5b, Zkscan3, Il18bp, Akap3, Or8k3, Prlr, Rbis, Cpa6, Pard3b, Magt1, Agtr1a, Or5p4, Ctrb1, Pgk1,
Zfp207, Rsph4a, Ggta1, Tpst1, Igkv8-34, Ralgapa1, Six1, Cass4, Gabbr1, Armc3, Tsen54, Tbc1d15, Gpr157, Gabra4, Gabrp, Zp3, Traf6, Galc, Otud1, Ms4a7, Spo11, Zfp697, Lin9, Lias, Fam186a,
Chd8, Lzts1, Ice1, Tpm1, Lsamp, Fcer1g, Mocs3, Cyp2j13, Tmie, Fmod, Ppme1, Trpm6, Slirp, Gm21972, Igkv4-53, Tedc1, Cipc, Socs7, Serinc5, Cavin4, Ecm1, Pctp, Pdcd4, Bicd1, Fbln1,
Scgb1b3, Cpeb2, H2az1, Ablim1, Irak3, Fam8a1, Lrmda, Gm20604, Mxra8, Pakap, Or5b106, Akap8, Kcne5, Plagl1, Smim10l1, Zfp445, Timm10b, Cd226, Luc7l2, Phpt1, Faah, Hgfac, Cnpy4, Suox, Cdpf1,
Tspan9, Snrpb, Tlk1, Tent4a, Atp13a5, Cfap54, Reck, Zfp507, Lrch4, Bub1b, Nsd3, Dcaf11, Afap1l1, Bcl2a1b, Txnl4b, Or1j17, Lef1, Defb13, Zfp608, Cdk15, Dynlt2b, Npepps, Lrrc14, Fnta, Ear1,
Prok2, Pitpnm2, Mfsd8, Spx, Nlrp12, Or6c3, Snapc4, Acy1, Gbe1, Cyp3a13, Pik3r4, Lilra6, Itpkb, Smad7, Gtf2b, Dmxl2, Clec9a, Alg10, Sim1, Lrr1, Reep3, Pde7a, Itk, Wdr19, Pa2g4,
Sez6, Mettl4, Pex11g, Grip2, Gpr18, Or8d6, Or4x6, Fam131a, Dsc3, Golm1, Pnma3, Hcar2, Lvrn, Atp2c1, Spaca3, Slc16a13, Gm26965, Fis1, Dglucy, Esam, Etv4, Tfe3, Tmem18, Pspn, Hhex,
4930544L04Rik, Smr2, Tenm4, Bloc1s3, Ube2w, Slc6a11, U2surp, Tmem72, Kctd6, Mob2, Usp9x, Tnfaip6, Cmtm5, Tpbpb, Acrbp, Sp2, Ehd4, Moxd2, Cyp2j9, Nuak2, B3gnt8, Hsd17b3, Lhx4, Clca2, Myo1e,
Hcn2, Hs3st4, Pcgf3, Dazap2, Vsig1, Vstm5, Amdhd1, Gm26920, Sp7, Zfp474, Mtmr3, Syt16, Lctl, Mims2, Ormdl3, Arhgef26, Dcaf12l1, Stac, Oxld1, Dcaf1, Nopchap1, Dynlt4, Plcxd1, Pcdhga6, Or51d1,
Tvp23a, Garin3, Erg28, Msantd2, Mpv17, Hsd3b7, Gps2, Snx19, Tpgs1, Elavl4, Or2at4, Gm10509, Six4, Igkv1-99, Gm5142, Zfp811, Ndc1, Capns1, Smim35, Mrps35, Rnf11, Sult6b1, Samm50, Ttc32, Gpr15lg,
Or8i2, 4930523C07Rik, Tnk1, Tmem9, Srprb, Ssu2, Trappc1, Esp23, Nudt17, Dusp19, Rpl35, Sprtn, Lyzl6, Man2a1, Mnt, Or5ac21, Calcb, St8sia2, Cacybp, Fcna, Rbm42, Rasgrf2, Rnase2a, Pstpip2, Ift88,
Dpep3, Cacna2d2, Zkscan7, Vmn2r17, Pax5, Dazap1, Cysltr2, Or4b1b, Bhmt, Ring1, Cct4, Klhdc7a, Ppp3cb, Sema4d, Rhbdd2, Alkbh5, Aco1, Or6c207, Reep6, Gapvd1, Vsig10l, Gm5592, Tulp1, Nr2c1, Entpd6,
Josd1, Mxd3, Msh4, Nup58, Defb48, Bok, Mei4, Pate10, Mansc1, Dnah1, Vipr2, Pcdha6, C1qtnf4, Pdss2, Nxf1, Slc13a1, Mdc1, Nabp2, Abcb9, Serpini2, Xlr4c, Map3k21, Krt2, Vmn2r109, Grin3b,
Nckap5l, Armc2, Mfap4, Polr2f, Bmerb1, Egln1, Clec3a, Ankrd13a, Or5p1, Or1e26, Usp3, Fam237b, Cstdc5, Sh3bgr, Prmt9, Slc68a1, Gnal, H3-3a, Fsip2, Rbl2, Cenpu, Ralyl, Rpl39, Zfp759, Stx11,
Alg14, Trim14, Arhgef1, Ddrgk1, 1700102P08Rik, Omd, Pigb, Cln5, Nit2, Tbk1, Susd4, Vmn1r172, Lrrc61, Ier3, Wfdc2, Nbl1, Nme2, Adpgk, Hsbp1, Adm2, Tnfaip8, Arhgap9, Bcl10, Kctd18, Plpp6,
Dhrs11, Rbm12b2, Mmgt2, Tsen15, Or5d16, Atp5mg, Gsk3a, Rbmx, Ccdc90b, Klrb1f, Epn3, Adamts17, Nme8, St3gal3, Mad1l1, Rd3l, Scnn1b, Ntng1, Ca4, Asl, 4930524J08Rik, Kif26a, Icam2, Rxfp2, Ocstamp,
Rasl10a, Vmn1r230, Aqp2, Stxbp4, Asph, Pfkp, Rin1, Gm37388, Rpusd4, Erich3, Atoh7, Eif2a, Adad2, Kif23, Rnft1, Npm3, Polr2h, Nucleolin, Spz1, Afg3l1, Thsd7a, Toporsl, Tlr13, Otol1, Edem3,
Gm42674, A130057D12Rik, Tamalin, H2-Q2, Rgr, 4931422A03Rik, Sephs1, Mybpc3, Mosmo, Tmem240, Cpa2, Slc35f2, Zfp991, Gm19345, Serpinb1a, Or8k33, Vcpkmt, Ndufa9, Wnt11, Ypel5, Cyp11a1, Ptprj, Epb41l4a, Ece1, Gatad2a,
Ntan1, Etv3, Setd1a, Nudt2, Mboat7, Ngly1, Slc23a3, Specc1, Trbv5, Iars1, Fgd4, H1f7, Ramp3, Cap1, Or4a71, Slc66a2, Apobec4, Aqp6, Fscn2, Tapt1, Slc15a4, Mars2, Zfp971, Atxn7, Or51t4,
Or4k51, P4ha2, Exoc6, Dnajc19, Snrnp27, Scg2, Arhgap11a, Klhl25, Spata31e5, Slc27a4, Wbp11, Trem2, Prm2, Dhrs7c, Smok2a, Ciita, Acp2, Gnat3, Slc27a3, Ugt2b37, Nox3, Tmx1, Camk1g, Baiap2l1, Nsun2,
Aldh8a1, Col6a6, Htra4, Sc5d, Heatr3, Atrnl1, Rdh16, Adss2, Arfgap3, Chd7, Cpn2, Sspn, 4933414I15Rik, Gm21886, Lin28a, Tmprss12, Cbx2, Mpv17l2, Or5e1, Slc22a27, Rfx3, Gm4553, Gm21985, Gsn, Chmp2b,
Fer1l6, Ppcdc, Actr10, Col1a2, Zfp142, Sval3, Srsf4, Tyk2, Prkaa2, Pomgnt1, Kndc1, Bag2, Washc4, Defb45, Traj22, Trir, Prdm12, Ccdc47, Pou4f1, Lrrn4cl, Sufu, Zfp688, Vwde, Kcnj5, Lin37,
Clec2d, Mkrn3, Celf6, Atf7ip, Ptpro, Toe1, Ccr1l1, Jph4, Syt9, D8Ertd738e, Or8b12i, Krt18, Irf2bpl, Xirp1, Psrc1, Iffo1, Or6b3, Rrad, Zfp871, Bglap, Slc37a2, Matn3, Grin2a, Ccdc125, Rbm15b,
Eif4ebp1, Fbxo48, Adgrb1, Plaat1, Zfp568, Gm10645, Abhd8, Rasal3, Or52l1, Pcif1, Rimkla, Sned1, Tub, Bltp3b, Nelfe, Stam, Trav6-2, Pced1a, Lrrc7, Mrm3, Inpp1, Alkbh6, Pnliprp1, Chd5, Pigs,
Stk35, Mmp28, Sel1l, Tmbim7, Sostdc1, Ankrd28, Mrtfb, Smarcc1, Mok, Cd200r4, Saxo2, Lrpprc, Zfp839, Vwa8, Srsf7, Acsm3, Slc16a14, Or5ac24, Rnf169, Myl12b, Tmem41a, Ephx1, Ccdc124, Ube2i, Septin4,
Myo1h, Anxa9, Arfgef1, Cbr1, Cd207, Tex48, Rtp4, Tex26, Arfip2, Mob1a, Gpr151, Cacna1h, Apcs, Wrap53, Esyt2, Ifi214, Cntnap5c, Ankrd17, Keap1, Ube2j1, Zfp93, Fem1a, Pdcd10, Lpxn, Zbtb49,
Hdgfl2, Lmo4, Tgfb1, Tm9sf5, Or4c35, Mrpl47, Rgs13, Or6c8b, Cfap100, Fam186b, Vmn1r234, Or2ak6, Atp4b, Taar8b, Kcnk9, Cdip1, F13a1, Prkcg, Syvn1, Eif3a, Mynn, Sertad4, Slc67a1, Wipi2, Cebpe,
Adig, Fignl1, Ndufa3, Cpeb3, Med16, Igkv6-17, Gtsf1l, Gmeb2, Tmem80, Fchsd2, Dus2, Cnn2, Svip, Sec14l5, Fcsk, Tmem179b, Serpinb5, Trmt112, Smim30, Nkain2, Osbpl9, Pllp, Kmt2a, Or8g17, Capn15,
Tmem191, Or52h7, Wipi1, Rasl11a, Trav18, U90926, Or5b113, Or1j13, Zfp882, Ube2e1, Elp1, Adam18, Med28, Tmem207, Fxr1, Trim5, Timp1, Gsto1, Krtap9-21, Rnaseh2c, Lmntd2, Gstm4, Lrrc73, Trbv12-2, Tmtc1,
Fxn, P2rx6, Gpam, Gstm2, Ankrd60, Mief1, Opn1sw, Myof, Magohb, Ttbk2, Txnip, Dtl, Tmem37, Rnf130, Pcf11, Neil1, Lyz1, Aven, Appl1, Lrrc4b, Fah, B130006D01Rik, Hoxb3, Tmpo, Gcnt7,
Acaa1a, Tfpi2, B3galt4, Ddx41, Tvp23b, Hes7, Aipl1, Arsi, Rnpepl1, Dio3, Carm1, Rps6, Krtap5-1, Aire, Akr7a5, Sos1, Tmem223, Dbh, Epg5, Adi1, Hhipl1, Catsperg2, Dpf3, Oxsr1, Kif20a,
Rtl4, Zfp459, Zfp930, Or5p73, Fbxo32, Efna4, Sox15, Vmn1r235, Kcnmb1, Osbpl6, Nipal2, Slc12a6, Spindoc, Harbi1, Akap12, Ftdc1, Ddx56, Gpr141, Trim66, Zc2hc1b, Spsb2, Ndufb4, Mcam, Rtl8b, A930009A15Rik,
Sult5a1, Kcnk6, Zeb2, Or1e30, Slitrk6, Grpel2, Rab6b, Hipk3, Rab11fip2, Btbd16, Mpdu1, Or6y1, Sertm2, Zfp830, Wnt6, Cenpk, Zscan30, Cnot4, Nfx1, Nrcam, Prss16, Calml3, Guca1b, Ythdf2, Ankrd68,
Ddhd1, Cbx1, Ndufa1, Cks2, Glra1, Polr3h, Mysm1, Zfp729a, Dlc1, Gm20489, Usp18, Churc1, Slc11a1, Slc43a1, Sirpd, Dtna, H2-M1, Ttll4, Cep68, Ces2c, Cct8l1, Zcchc4, Gp1bb, Klrg2, Galr1,
Josd2, Tmem164, Zc3h8, Or10j27, Tap2, Gm8108, Shq1, Nxt1, Atp2a2, Sub1, Tnfrsf11b, Arhgef15, Cript, Tbc1d12, Myo1c, Apbb2, Ncs1, Pcdhga4, Kras, Tmcc3, Nudt15, Ptpra, Lsm6, Il22b, Nt5dc3,
Mkrn2os, Snapc2, Gcgr, Prrt2, Efhd1, Sars2, Ccdc18, Fnip2, Zcchc12, Satl1, Mrpl17, Grpr, Trappc5, Psmb8, Gm10945, Dhx37, Tnfrsf8, Naa25, Cltb, Ighv12-3, Gm10188, Cdc7, Uhmk1, Smarcad1, Izumo1,
Pycard, Yju2, Dpp6, Or5p72, Swt1, Cyth2, Rab33b, Secisbp2l, Abcb11, Vmn1r237, Irag1, Usf2, Dnaaf4, Acot6, Rnf34, H2-DMa, Mbtps2, Wnt7a, Mapre1, Gm14408, Pgls, Gm13271, Or2ab1, Seh1l, Rbm39,
Psma8, Nol6, Gpx3, Ddx19b, Sncb, Cdc14a, Tbc1d10a, Foxa2, Lemd2, Ppara, Neurog3, Crhr1, Vps37c, 6030469F06Rik, Kbtbd4, Rfc1, Sspo, Oma1, Cep95, Dennd10, Abraxas1, Ndufa11, Hmgcs1, Mecom, Trgv7,
Igkv10-94, Mycbpap, Hoxc6, Irf2bp2, Atp8b2, Hyou1, Ndn, Sp3, Snrpd3, Prune2, Golph3l, Osbpl5, Neurog1, Galnt12, Ptbp1, Bdh1, Strc, Parp10, Ddx49, Ap1b1, Gnl1, Aup1, Or1j19, Supt3, Dram1,
Trim34a, Hbegf, Ptprq, Catsper2, Il17d, Carmil3, H2ac1, Deup1, Iglc3, Ccdc71, Rhobtb1, Shprh, Gpr139, Fkbp1a, Tbcb, Inpp5j, Ccdc32, Dynlrb1, Malt1, Mtnd6, Ndfip1, Pik3ap1, Akna, Shkbp1, Or8b42,
Ccpg1, Nphp3, Fam20a, Spns2, Sp110, Or5d38, Plekha7, Gpr45, Rad51c, Rab43, Rin2, Lcp1, Ptger4, Apba3, Rgs3, Igkj5, Plxnb2, Plek2, Wdr74, Tcf7, Tm9sf4, Ppm1k, Taf1a, Or4d6, Atp5if1,
Kif7, Kcnh7, Fzd7, Aspn, Snupn, Ccl1, Aoc1l1, Zfp422, Egr3, Adgra3, 6330409D20Rik, Cdc20b, Morc1, Vcan, Slc31a1, Slc25a45, Larp4, Cdca3, Selenov, Gap43, Parvb, Gml, Sil1, Hnrnph1, Slc22a12,
Igkv6-15, Pdzd11, Afmid, Ahsa2, Eif2b4, Xpnpep3, Slc16a7, Dnajc14, Syt4, Nkain3, Ube2d2b, Gapdhs, Tmem151b, Prep, Eif1ad, Nkain4, Thoc3, Snw1, Fer1l4, Dda1, Pabir2, Ptpn22, Fbxl15, Mcpt2, Spef1,
Cldn11, Grk2, Rfc3, Fpr-rs3, Hcfc2, Zfp747, Eif3e, Pglyrp3, Lypd1, Dock2, Dtnb, Sorl1, Jade2, Notum, Ccdc66, Rtp3, Rplp2, Gm7008, Gm11146, Nol9, Map2k5, Gas2l1, Myom2, Lemd1, Zfp942,
Nck1, Krt87, Sall2, Elk1, Mpst, Dtymk, Mastl, Ell, Dpp10, Kif3c, Mapk8, Il1rap, Dpf1, Rras, Pcdh12, Snurf, Ube2a, Jak2, Map3k7cl, Glp1r, Rbm4, Gpr3, Cmtm1, Ctsd, Lhb,
Gchfr, Hrob, Or5d37, Aqp3, 4930442H23Rik, Selenom, Chrna9, Stc2, Slc60a2c, Trbj1-4, Palb2, Plxna3, Umad1, Tmem161b, Septin11, Or4c123, C1ql2, Ugt2a2, Gm3739, Golgb1, Trdv4, Dnah6, Ccdc178, Rbm27, Htr3a,
Cep290, Gnpnat1, Tsc22d4, Smim18, Pafah1b1, Gm17324, Epsti1, Fam162b, Plpp4, Gm43552, Plcb2, Selenot, Tasl2, Clec5a, Tuba1a, Mageb3, Nalf1, Narf, Ufc1, Cmtr2, Klhl15, Dhfr, Slc29a4, Zer1, Haao,
Eid1, Mrps7, Trim80, Mrps12, Faim2, Slc26a7, Dapk2, Ralgds, Cpne6, Or2y1e, Smim33, Septin6, Tas2r139, Igkv4-78, Elovl6, Map7, Prps1l3, Nrn1l, Dctpp1, Rtkn, Fgf8, 4930553M12Rik, Baalc, Armc9, Pwwp3a,
Pnmt, Tifa, S100a3, Alg8, Or1m1, Trp53rka, Dnm1, Foxd2, Krtap5-2, Fam43b, Eif5b, Fbxo39, Zfp709, Slx4, Ccdc136, Ifngr2, Zwilch, Zfp109, Sbsn, Capn3, Lypd6b, Ccdc160, Marchf9, Zfp972, Rdx,
Plin2, Ptpn18, Zfp322a, Pfkfb1, Sestd1, Kcnh1, Rigi, Hebp2, Ccnh, Mycbp, Gphb5, B4galt7, Endou, Hamp, Or5h23, Rnf133, Mrgprb3, Heg1, Ntn4, Znrf2, D630039A03Rik, Calm4, Trim43b, Cubn, Fgf23,
Syce3, St8sia4, Rin3, Smarcc2, Orc2, Plrg1, Eps8l3, Sh3glb1, Opn4, Glmp, Nme9, Fam110a, Bend3, Gm2237, Fam219a, Park7, Arglu1, Prorsd1, Lsm5, Or10ak11, Zfp526, Bmp10, Cgas, Gm5150, Pold2,
Casp7, Itih3, Ppp2r2a, Ercc4, Obp2a, Api5, Atf5, Wdfy3, Mfrp, Slc7a13, Med21, Tmem86b, Or8b49, Fam162a, Dnhd1, Abhd17c, Ephb3, Gm14326, Tbr1, Adrm1, F7, Pdia4, Trim54, Actr3, Ptpn20,
Tle7, Treh, Dnm2, Map3k6, Disp2, Gm27027, Or6b2, Nav3, Cfp, Cimap1a, Gorasp2, Mocos, Blmh, Stat6, Or51k7, Lman1l, Cerkl, Lrriq4, Adamts10, Pcdhb19, Tmed6, Rab3gap1, 6030452D12Rik, Gm10842, Tdpoz1,
Diaph2, Ctla4, Il6ra, Pip4k2b, Tmem217b, Scai, Cdca8, Abhd18, Phyhipl, Rab40b, Arhgap25, Glt6d2, Zdhhc17, Sox17, Lpar1, Fbxo25, Map1lc3a, Lancl1, Ccrl2, Bmpr2, Rapgef2, Adgrl1, Rufy1, Prr23a2, Rtn2,
Cd200r1l, Tmub2, Nqo2, Mtus2, Cdk16, Tarbp2, Jmjd8, Ubr5, Gga2, Trappc2l, Aldh9a1, Xkr8, Ska3, Clu, Sec61g, Iftap, Ccdc175, Vmn2r89, Tmem167b, Dmkn, Asb12, Prr23a4, Hes5, Slfn1, Rsph6a,
Cd180, Myadm, Rhbdf1, Gdpd1, Akain1, Ifng, Prl5a1, Pcx, Ccdc181, Rps15a, Ociad1, Pfn3, Grsf1, Slc1a6, Acot4, Mgat4c, Kif4, Rwdd2a, Drd5, Trappc12, Or2ag2b, Cks1brt, Fbxo38, Vcpip1, Ankrd50,
Ldlrad1, Top1mt, Trav4-3, Pgrmc1, Setd7, Zfp994, Natd1, Mlh1, Kpnb1, St3gal5, Tm6sf2, Ntm, Ddx25, Cycs, Myo15a, Rnf135, Vmn2r3, Noc3l, Adgb, Hexim2, Tfg, Or56a4, Tmprss11e, Galnt13, Zfp658,
Tro, Adamts3, Mpv17l, Nudcd1, Nr2e3, Adam19, Bri3bp, Pls1, Coq10b, Ankar, Fcrl6, Tsku, Akap1, Dnaja2, Ncaph, Dab2ip, Rnaseh2a, Zfp292, Foxb2, Tacr1, Slc35c1, Tff1, Mfap1b, Atg4b, 9830107B12Rik,
Slc26a8, Tti2, Tenm2, Plekhg3, Pcdha12, Mx1, Trappc3, Acp4, Ptafr, Dync1h1, Polr3gl, Serpina12, Ptprd, Lect2, B4galt6, Rad18, Nt5dc2, Tmem144, Kctd13, Garre1, Agbl3, Phkb, Copb2, Bricd5, Slc7a1,
Psmc2, Zmynd8, Vtcn1, Bms1, Xkr6, Kncn, Fezf2, Acads, Ccl2, Icam4, Col5a3, Rce1, Znrf1, Trim35, Ugt8a, Parpbp, Oog4, Serpina3i, Camkk2, Zfp273, Mfsd2a, Dner, Med30, Cdk5rap3, Syt12,
Cyp7a1, Nudcd3, Ltc4s, Zfp429, Glb1l2, Calm3, Grik4, Vmn2r22, Rexo1, Sys1, Zfp52, Pkhd1l1, Gucd1, Dph1, Or5t9, Pabpc1l, Sftpa1, Ceacam10, Cd93, Mff, Efcab11, Gbp7, Tomm34, Prdm9, Dlx5,
Pcdhgb1, Calb1, Erlin2, Ldlr, Uevld, Enkd1, Prss43, Gm11437, Slc6a12, Fam184b, Kazald1, Hemk1, Clxn, Cct6b, Pold4, Cwc25, Dnase1l2, Dmac1, Krabd5, Cdx4, Ripk1, 2700049A03Rik, Ntrk2, Zfp266, Alcam,
Rsph14, Zfp35, 4930555F03Rik, Grid2ip, Ighv1-39, Gtf3a, Bnip5, Hipk1, Ssh3, Ramacl, Zfp444, 5730522E02Rik, Nipsnap2, Zfx, Ankrd29, Zfp513, Tpcn1, Gpha2, Gcat, Septin3, Ckap5, Lrp2bp, Fcer2a, Duox1, Cul9,
Gprasp2, Ppp2r5c, Shc3, Ighv15-2, Dipk1b, Bcl2a1d, Hspa13, Sp1, Fzd9, Ano3, Chchd7, Scd4, Cmc2, Exoc4, Gtf3c1, Cmtm6, Krt81, Tdrd7, Rab4b, Pdk4, Cacng3, Phf21b, Fam76a, Pdzd7, Elovl7,
Smarcal1, Aif1, Elapor1, Zfp120, Rufy3, 4930469K13Rik, Nfatc4, 3110082J24Rik, En1, Pias3, Arnt2, C1qtnf7, Fzd8, Rfk, Ccnl2, Gucy1a1, Tmem229a, Xylb, Zfand5, Tbc1d8, Leap2, Flnc, Clec3b, Lonp2, Nnt,
Sema4a, Cimip4, Or14j9, Tal1, Nbeal1, Samt2, Ccdc68, Sin3a, Insl3, Klhl17, Ncr1, Artn, Gabrq, Pds5b, Ubxn7, Mycbp2, Rmnd5a, Rd3, Gltp, Slco6d1, Gm8237, Zfp213, Carf, Tmco1, Lxn,
Ccdc88a, Gm10644, Glrx2, Zcchc3, Pfn2, Slx1b, Mt2, Sdad1, Eva1b, Tmem263, Mitf, Hoga1, Cenpp, Fam50b, Zbtb41, Gpr135, Sumo1, Sec24b, Idh2, Neurod2, Or4a2, Reg1, H2-Eb1, Airim, Ogdhl,
Art2b, Cplx2, Otulin, Ptpn12, Gm13539, Pde1b, Or13d1, Il1rl1, Taf1d, Madd, Igkv16-104, Hpd, Or2d3b, Zfp580, Il1f9, Cpne5, Slc36a1, Inf2, Fbxl8, Tldc2, Gsx1, Tril, Bmp5, Ncoa1, Tnfsf10,
Rbm44, Mucl3, Zmpste24, Krtap4-2, Tnfsf12, Pank3, Apcdd1, Zfp959, Mprip, Mageh1, Mest, Sirt2, Mindy2, Foxo1, Atxn7l1, Tubb3, Atrx, Ier3ip1, Sema4b, Cetn2, Ergic2, Myl3, Ssc5d, Pth2r, Lcn6,
Krt15, Rom1, Cab39, Gpr153, Dapk3, Kdf1, Supv3l1, Zfp943, Flii, Hsf4, Pidd1, Pycr3, Ash2l, Ttc19, Zc3h12b, Saal1, Rheb, Cd3e, Eif2b3, Calu, Ltb, Mroh5, Stk32b, Cdc6, Helt,
Dnah12, Pou4f3, Ugt2b34, Nmi, Tektl1, Tarm1, Mrnip, Ofd1, Vmn1r87, Dicer1, Galnt9, Fbxl14, Tmod1, Tmem126b, Efhc1, Lrrc15, Arl4a, Cox5b-ps, 2610008E11Rik, Cd69, Itm2b, Dkk4, Or8s8, Pappa2, Zfp346,
Ighv5-16, Aamdc, Kit, Pdcd5, Gm11168, Get1, Lrcol1, Or3a10, Zbtb17, Cmtm7, Canx, Ccdc9b, Stfa1, Fer, Ptms, Krtap16-1, Mcm7, H2bw2, Rara, Ccdc77, Dhrs13, Cnnm4, Spns1, Rabepk, Zdhhc24

Transcription factor: Spi1 (Spi-1 proto-oncogene)
